# plasma membrane (part 1 of 2)

Organism: Homo sapiens
Source: Harmonizome dataset LOCATE Predicted Protein Localization Annotations
Set type: cellular component
Association: protein-cellular component associations by sequence similarity to localization sequences
Measurement: association by computational motif search

The membrane surrounding a cell that separates the cell from its external environment. It consists of a phospholipid bilayer and associated proteins. (Gene Ontology, GO_0005886)

Genes (4061):
A1BG AAAS AACS AADACL3 AASDH ABCA10 ABCA12 ABCA13 ABCA2 ABCA4 ABCA5 ABCA6 ABCA7 ABCA8 ABCA9 ABCB1 ABCB11 ABCB4 ABCB6 ABCB9 ABCC1 ABCC10 ABCC11 ABCC12 ABCC13
ABCC2 ABCC3 ABCC4 ABCC5 ABCC6 ABCC8 ABCC9 ABCG1 ABCG2 ABCG4 ABCG5 ABCG8 ABHD13 ABHD17A ABHD17AP1 ACAA1 ACAN ACE ACE2 ACER1 ACER2 ACER3 ACKR1 ACKR2 ACKR3
ACKR4 ACKR5 ACOT9 ACOX2 ACR ACRV1 ACTL8 ACVR1 ACVR1B ACVR1C ACVR2A ACVR2B ACVRL1 ACY3 ADAM11 ADAM15 ADAM18 ADAM2 ADAM20 ADAM20P3 ADAM21 ADAM32 ADAM33 ADAMTS12 ADAMTS13
ADAMTS18 ADAMTS2 ADAMTS3 ADAMTS6 ADAMTSL1 ADAMTSL3 ADAMTSL4 ADCY1 ADCY2 ADCY3 ADCY4 ADCY5 ADCY6 ADCY7 ADCY8 ADCY9 ADCYAP1R1 ADGRA2 ADGRA3 ADGRB1 ADGRB2 ADGRB3 ADGRD1 ADGRE1 ADGRE2
ADGRE3 ADGRE4P ADGRE5 ADGRF1 ADGRF2P ADGRF3 ADGRF4 ADGRF5 ADGRG1 ADGRG2 ADGRG3 ADGRG5 ADGRG6 ADGRG7 ADGRL1 ADGRL2 ADGRL3 ADGRL4 ADGRV1 ADIG ADIPOR1 ADIPOR2 ADORA1 ADORA2A ADORA2B
ADORA3 ADPGK ADRA1A ADRA1B ADRA1D ADRA2A ADRA2B ADRA2C ADRB1 ADRB2 ADRB3 AGBL5 AGER AGMO AGRN AGTR1 AGTR2 AGTRAP AIG1 AIRE AJAP1 AKIRIN1 ALDH8A1 ALG10 ALG10B
ALG12 ALG3 ALG6 ALG8 ALK ALKAL2 ALKBH5 ALLC ALOX15 ALOX5AP ALOXE3 AMHR2 AMIGO3 AMZ2 ANAPC1 ANAPC7 ANGEL2 ANK1 ANK2 ANK3 ANKAR ANKDD1A ANKH ANKRD10 ANKRD22
ANKRD28 ANKRD52 ANKRD54 ANKS6 ANO1 ANO2 ANO3 ANO4 ANO6 ANO7 ANO9 ANTKMT ANTXR1 AOC1 AOC2 AOC3 AOPEP AP2A2 AP5Z1 APBB3 APCDD1 APH1A APH1B APLNR APLP2
APOBEC1 APOBEC3B APOBEC3D APOBEC4 APOLD1 APP AQP1 AQP10 AQP11 AQP12A AQP12B AQP2 AQP3 AQP4 AQP4-AS1 AQP5 AQP6 AQP7 AQP8 AQP9 ARHGAP42 ARHGEF10L ARL5C ARPC1A ARRDC1
ASB13 ASB16 ASB6 ASF1B ASGR1 ASGR2 ASIC1 ASIC2 ASIC3 ASIC4 ASIC5 ASTE1 ASTL ASTN1 ASTN2 ATG16L1 ATG4B ATG9A ATL3 ATP10A ATP10D ATP11A ATP11B ATP11C ATP12A
ATP13A1 ATP13A2 ATP13A3 ATP13A4 ATP13A5 ATP1A1 ATP1A3 ATP1A4 ATP1B1 ATP1B3 ATP1B4 ATP2A1 ATP2A2 ATP2A3 ATP2B1 ATP2B2 ATP2B3 ATP2B4 ATP2C1 ATP2C2 ATP4A ATP4B ATP5MC1P3 ATP5MC2 ATP6AP1
ATP6V0A1 ATP6V0A2 ATP6V0A4 ATP6V0B ATP6V0C ATP6V0E1 ATP7A ATP7B ATP8A2 ATP8B1 ATP8B2 ATP8B3 ATP8B4 ATP9B ATPSCKMT ATRN ATRNL1 AUP1 AVPR1A AVPR1B AVPR2 AWAT1 AWAT2 AZGP1 AZU1
B3GALNT1 B3GALT5-AS1 B9D1 B9D2 BABAM2 BACE1 BACE2 BAGE3 BAMBI BBS10 BBS12 BBS9 BCAM BCAS3 BCDIN3D BCL2L12 BDKRB1 BDKRB2 BDNF BET1L BIRC5 BMP1 BMPR1A BMPR1B BMPR2
BNIPL BOC BPESC1 BRI3 BRI3BP BRICD5 BRS3 BSCL2 BTBD19 BTBD9 BTLA BTN2A1 BTN2A2 BTN3A2 BTNL2 BTNL3 BTNL8 BTNL9 BUB3 C10orf126 C10orf55 C18orf15 C1orf159 C1orf74 C1QTNF12
C1QTNF5 C1RL C2 C3AR1 C3orf36 C3orf52 C4BPA C5AR1 C6orf136 C6orf89 C8orf17 C9orf57 CA10 CA11 CA14 CA5A CA5B CA5BP1 CA6 CA7 CABP7 CACFD1 CACHD1 CACNA1B CACNA1C
CACNA1D CACNA1E CACNA1F CACNA1G CACNA1H CACNA1I CACNA1S CACNA2D1 CACNA2D2 CACNA2D3 CACNA2D4 CACNG2 CACNG3 CACNG4 CACNG5 CACNG6 CACNG7 CACNG8 CADM1 CADM4 CALCR CALCRL CALHM1 CALHM2 CALHM4
CALHM5 CALHM6 CAND1 CAPN8 CAPNS1 CASD1 CASR CATSPER2 CATSPER4 CATSPERD CATSPERG CAV2 CAV3 CBLB CC2D2B CCBE1 CCDC163 CCDC180 CCKAR CCKBR CCNG2 CCNJ CCNQP1 CCR1 CCR10
CCR3 CCR4 CCR5 CCR6 CCR7 CCR8 CCR9 CCRL2 CD151 CD163 CD1A CD1B CD1C CD1E CD2 CD200 CD200R1 CD200R1L CD207 CD209 CD22 CD226 CD24 CD247 CD248
CD274 CD276 CD28 CD300C CD300LD CD300LD-AS1 CD300LF CD300LG CD302 CD33 CD34 CD36 CD37 CD38 CD3D CD3E CD3G CD4 CD40LG CD44 CD46 CD47 CD53 CD55 CD58
CD6 CD63 CD69 CD70 CD79A CD79B CD80 CD81 CD82 CD84 CD86 CD8A CD8B CD9 CD93 CD99P1 CDAN1 CDC14C CDC50A CDC50B CDCP1 CDCP2 CDH1 CDH11 CDH15
CDH16 CDH18 CDH19 CDH2 CDH20 CDH22 CDH23 CDH24 CDH3 CDH4 CDH5 CDH6 CDH7 CDH8 CDHR2 CDHR3 CDIN1 CDIP1 CDIPT CDKN3 CDON CDS1 CDS2 CEACAM1 CEACAM19
CEACAM21 CEACAM22P CEACAM3 CEACAM4 CEACAM5 CEACAM6 CEACAM8 CECR7 CELA1 CELA2A CELA2B CELA3A CELA3B CELSR1 CELSR2 CELSR3 CENPE CENPL CENPM CEPT1 CERKL CERS1 CERS2 CERS4 CERS5
CERS6 CES2 CES4A CFAP43 CFAP46 CFAP52 CFAP61 CFAP65 CFC1 CFC1B CFD CFHR5 CFTR CH25H CHCHD7 CHD1L CHD9 CHODL CHPT1 CHRD CHRDL2 CHRFAM7A CHRM1 CHRM2 CHRM3
CHRM4 CHRM5 CHRNA1 CHRNA10 CHRNA2 CHRNA3 CHRNA4 CHRNA5 CHRNA6 CHRNA7 CHRNA9 CHRNB1 CHRNB2 CHRNB3 CHRNB4 CHRND CHRNE CHRNG CHST15 CHTF8 CLCN1 CLCN2 CLCN3 CLCN4 CLCN5
CLCN6 CLCN7 CLCNKA CLCNKB CLDN1 CLDN10 CLDN11 CLDN14 CLDN15 CLDN16 CLDN17 CLDN18 CLDN19 CLDN2 CLDN20 CLDN22 CLDN3 CLDN4 CLDN5 CLDN6 CLDN7 CLDN8 CLDN9 CLDND1 CLDND2
CLEC10A CLEC12A CLEC12B CLEC17A CLEC1A CLEC1B CLEC2A CLEC2D CLEC4A CLEC4C CLEC4D CLEC4G CLEC4M CLEC6A CLEC7A CLEC9A CLECL1 CLK2 CLK3P1 CLLU1 CLMP CLN3 CLN6 CLN8 CLPTM1
CLRN1 CMA1 CMKLR1 CMTM1 CMTM3 CMTM4 CMTM5 CMTM6 CMTM7 CMTM8 CNBD1 CNEP1R1 CNGA1 CNGA2 CNGB1 CNGB3 CNIH1 CNIH2 CNIH4 CNNM3 CNOT1 CNOT9 CNPPD1 CNR1 CNR2
CNRIP1 CNTD1 CNTFR CNTNAP1 CNTNAP2 CNTNAP3 CNTNAP3B CNTNAP4 CNTNAP5 COCH COG8 COL12A1 COL15A1 COL18A1 COL22A1 COL4A6 COL5A2 COL6A1 COLEC10 COLEC12 COLQ COQ10A COQ2 CORIN COX10
COX20 CPEB1 CPN2 CPNE7 CPQ CPSF4L CPXM1 CPZ CR1 CR1L CRB2 CRHBP CRHR1 CRHR2 CRTAC1 CRTAM CRY1 CRYBA2 CRYBA4 CSF1R CSF3R CSMD1 CSMD2 CSMD3 CSPG4P2Y
CST6 CTAGE1 CTC1 CTLA4 CTNS CTRL CTSG CTXN1 CTXN3 CUBN CUTA CUZD1 CWH43 CX3CR1 CXADRP1 CXCL16 CXCR1 CXCR2 CXCR3 CXCR4 CXCR5 CXCR6 CYB561 CYB561A3 CYB561D1
CYB5B CYB5D1 CYB5D2 CYB5R5 CYBA CYBB CYBRD1 CYFIP1 CYP19A1 CYP1B1 CYP26C1 CYP2U1 CYP2W1 CYP3A43 CYP4A11 CYP4F30P CYP4X1 CYP4Z1 CYSLTR1 CYSLTR2 CYTL1 D2HGDH DAD1 DAGLB DALRD3
DCAF10 DCAF15 DCAF4L2 DCAF7 DCBLD1 DCBLD2 DCC DCDC2B DCHS1 DCHS2 DCLRE1C DCN DCST1 DCST2 DCSTAMP DCT DDC DDHD1 DDR1 DDR2 DDTL DDX60 DDX60L DEFB104A DEFB106A
DEFB107A DEFB110 DEFB129 DEFB131A DEGS1 DEGS2 DENND10 DENND3 DENND4B DESI2 DGAT2 DGAT2L6 DHRS2 DHRS4L2 DIP2A DIP2B DIPK2B DISC1 DISP1 DISP2 DISP3 DLGAP1-AS1 DLK1 DLL1 DLL3
DLL4 DMD DNAAF19 DNAAF5 DNAJA2 DNASE1L1 DNER DNHD1 DNMT3L DNPEP DOCK11 DOCK8 DOK6 DOLK DOLPP1 DORIP1 DPH1 DPH5 DPH7 DPP4 DPP8 DPP9 DPY19L1 DPY19L2 DPY19L2P2
DPY19L3 DPY19L4 DRAM1 DRAM2 DRD1 DRD2 DRD3 DRD4 DRD5P1 DSC2 DSCAM DSG3 DSG4 DTL DUBR DUOX1 DUOX2 DUOXA1 DUOXA2 DUSP13B DUSP14 DUSP15 DUSP18 DUSP21 DUSP23
DYM DYNAP DYNC2I2 DYNLT3 DYTN E2F6 EBF2 EBF4 EBI3 EBLN2 EBPL ECE1 ECE2 ECEL1 EDA EDIL3 EDNRA EDNRB EEF1AKMT3 EEF2KMT EFEMP1 EFNA1 EFNA2 EFNA3 EFNA4
EFNB1 EFNB2 EFNB3 EGFLAM EGFR EI24 EIF6 ELAPOR1 ELAPOR2 ELOVL1 ELOVL2 ELOVL3 ELOVL4 ELOVL5 ELOVL6 ELOVL7 ELP2 ELP5 ELP6 ELSPBP1 EMP1 EMP2 EMP3 ENDOD1 ENDOV
ENG ENPP1 ENPP2 ENPP3 ENPP7 EPCIP EPG5 EPGN EPHA1 EPHA10 EPHA2 EPHA3 EPHA4 EPHA5 EPHA6 EPHA7 EPHA8 EPHB1 EPHB2 EPHB3 EPHB4 EPHB6 EPM2A EPOR EPS15P1
ERAP1 ERAP2 ERBB2 ERBB3 ERBB4 ERCC8 EREG ERG28 ERGIC1 ERMAP ERMARD ERMP1 ERV3-1 ERVFRD-1 ERVW-1 ESAM ESR2 ETNK1 ETV2 EVA1C EVI2A EXOSC1 F11R F12 F13A1
F2R F2RL1 F2RL2 F2RL3 F3 FAABTP FADS1 FADS2 FADS3 FADS6 FAM106A FAM106B FAM124B FAM131A FAM168B FAM182A FAM20A FAM222B FAM234A FAM234B FAM241A FAM241B FAM41C FAM86B2 FAM86B3P
FAM86C2P FAM86FP FANCA FANCD2OS FAP FAR2P1 FASLG FAT1 FAT2 FAT4 FAXDC2 FBXL13 FBXL16 FBXL18 FBXO10 FBXO11 FBXO22 FBXO3 FBXO47 FBXO6 FBXO8 FBXW10B FBXW12 FBXW5 FBXW9
FCAMR FCAR FCER1G FCER2 FCGBP FCGR1A FCGR2A FCGR2B FCGR2C FCGRT FCMR FCN1 FCRL2 FDFT1 FFAR1 FFAR2 FFAR4 FGF1 FGFR1 FGFR3 FGFR4 FIMP1 FIRRM FITM1 FITM2
FLJ16423 FLJ41170 FLRT2 FLRT3 FLT4 FLVCR1 FLVCR2 FMOD FNDC3A FNDC3B FNDC7 FNDC9 FNTB FOLH1 FOLH1B FOSL2 FOXK1 FOXK2 FOXP4 FPR1 FPR2 FPR3 FRAS1 FREM1 FREM2
FRRS1 FRY FRYL FSCN2 FSCN3 FSHR FSTL3 FSTL4 FSTL5 FXYD1 FXYD2 FXYD3 FXYD4 FXYD5 FXYD6-FXYD2 FXYD6P3 FXYD7 FZD1 FZD10 FZD2 FZD3 FZD4 FZD5 FZD6 FZD7
FZD8 FZD9 G2E3 G6PC1 G6PC2 G6PC3 GABBR1 GABBR2 GABRA1 GABRA2 GABRA3 GABRA4 GABRA5 GABRA6 GABRB1 GABRB2 GABRB3 GABRE GABRG1 GABRG2 GABRG3 GABRP GABRQ GABRR1 GABRR2
GALNT10 GALR1 GALR2 GALR3 GANC GARIN5B GARIN6 GBA3 GBE1 GCA GCAT GCGR GCNT2P1 GDNF GDPD2 GDPD4 GDPD5 GEMIN4 GEMIN5 GFRA1 GFRA2 GFRAL GGT1 GGT3P GGT4P
GGT5 GGT6 GGT7 GGTLC1 GGTLC2 GHRHR GHSR GIPR GJA1 GJA10 GJA3 GJA4 GJA5 GJA8 GJB1 GJB2 GJB3 GJB4 GJB5 GJB6 GJB7 GJC2 GJC3 GJD2 GJD3
GJD4 GK5 GLDN GLIS3 GLP1R GLP2R GLRA1 GLRA2 GLRA3 GLRB GLYCAM1 GM2A GNB1 GNB1L GNB2 GNB4 GNPTAB GNRHR GOLT1A GOLT1B GP1BA GP1BB GP5 GP9 GPBAR1
GPER1 GPHA2 GPHRB GPLD1 GPM6A GPM6B GPNMB GPR101 GPR107 GPR108 GPR119 GPR12 GPR132 GPR135 GPR137 GPR137B GPR139 GPR141 GPR142 GPR143 GPR146 GPR148 GPR149 GPR15 GPR150
GPR151 GPR152 GPR153 GPR155 GPR156 GPR157 GPR160 GPR161 GPR162 GPR166P GPR17 GPR171 GPR173 GPR174 GPR176 GPR18 GPR180 GPR183 GPR19 GPR20 GPR21 GPR22 GPR25 GPR26 GPR27
GPR3 GPR31 GPR32 GPR34 GPR35 GPR37 GPR37L1 GPR39 GPR42 GPR45 GPR52 GPR55 GPR61 GPR62 GPR63 GPR65 GPR68 GPR75 GPR78 GPR82 GPR83 GPR84 GPR85 GPR87 GPR88
GPRC5A GPRC5B GPRC5C GPRC5D GPRC6A GRIA1 GRIA2 GRIA3 GRIA4 GRID1 GRIK1 GRIK2 GRIK3 GRIK4 GRIK5 GRIN1 GRIN2A GRIN2B GRIN2C GRIN2D GRIN3A GRIN3B GRINA GRM1 GRM2
GRM3 GRM4 GRM5 GRM6 GRM7 GRM8 GRPR GSG1 GSG1L GSTTP2 GTSCR1 GUCY2C GUCY2D GUCY2F GXYLT1 GYPA GYPB GYPE GZMA GZMB GZMH GZMM HACD3 HACD4 HAO2
HAPLN3 HAS1 HAS2 HAS3 HAUS5 HAVCR1 HAVCR2 HCAR3 HCG27 HCN1 HCN2 HCN3 HCN4 HCRTR1 HCST HDAC10 HEATR1 HEATR5A HEATR5B HECTD4 HEG1 HEPH HEPN1 HERC4 HEXA-AS1
HFE HGD HGSNAT HHAT HHLA2 HIF3A HIGD2B HIKESHI HIPK1 HIPK2 HJV HLA-A HLA-C HLA-DMA HLA-DOB HLA-DQA1 HLA-DQB2 HLA-DRA HLA-E HLA-F HLA-G HLA-J HM13 HMCN1 HMGCLL1
HNF1A-AS1 HNRNPUL2 HOXA1 HRH1 HRH2 HRH3 HRH4 HS2ST1 HSPBAP1 HTR1A HTR1B HTR1E HTR1F HTR2A HTR2B HTR2C HTR3A HTR3B HTR3C HTR3D HTR3E HTR4 HTR6 HTR7 HTRA3
HTT HUWE1 HYAL1 HYAL2 ICAM1 ICAM2 ICAM3 ICAM4 ICAM5 ICOSLG IDI2-AS1 IER3IP1 IFI44L IFI6 IFITM1 IFITM10 IFITM2 IFITM3P2 IFNAR2 IFNGR1 IGF1R IGFALS IGFBP1 IGFBP7-AS1 IGFL4
IGLL1 IGSF1 IGSF10 IGSF11 IGSF23 IGSF5 IGSF8 IGSF9B IKBKB IL12RB2 IL13 IL18R1 IL18RAP IL19 IL1R1 IL1RAP IL1RAPL1 IL1RAPL2 IL20RB IL24 IL27RA IL2RG IL36R IL40 IL5RA
IL6ST IL7R IL9R ILDR1 ILRUN IMPG1 IMPG2 INE1 INIP INPP5K INSC INSIG2 INSR INSRR INTS1 INTS5 INTS6L INTS7 IPO13 IQCF2 IQCF3 IQCF5 IQCF6 IRAK3 ISLR
ISM2 ITFG1 ITGA1 ITGA10 ITGA11 ITGA2 ITGA3 ITGA4 ITGA5 ITGA6 ITGA7 ITGA8 ITGA9 ITGAD ITGAL ITGAM ITGAV ITGAX ITGB1 ITGB2 ITGB3 ITGB4 ITGB5 ITGB6 ITGB7
ITGB8 ITGBL1 ITIH2 ITPRIPL1 JAG1 JAG2 JAK3 JAM3 JAML JKAMP KAZN KBTBD3 KCNA10 KCNA2 KCNA3 KCNA4 KCNA5 KCNA6 KCNA7 KCNB1 KCNB2 KCNC2 KCNC3 KCNC4 KCND1
KCND2 KCND3 KCNE1 KCNE2 KCNE3 KCNE4 KCNE5 KCNF1 KCNG1 KCNG2 KCNG3 KCNG4 KCNH1 KCNH2 KCNH3 KCNH4 KCNH5 KCNH6 KCNH7 KCNH8 KCNJ1 KCNJ10 KCNJ11 KCNJ12 KCNJ13
KCNJ14 KCNJ15 KCNJ16 KCNJ2 KCNJ3 KCNJ4 KCNJ5 KCNJ6 KCNJ8 KCNJ9 KCNK1 KCNK10 KCNK12 KCNK13 KCNK15 KCNK16 KCNK17 KCNK18 KCNK2 KCNK3 KCNK4 KCNK5 KCNK6 KCNK7 KCNK9
KCNMA1 KCNMB1 KCNMB2 KCNMB3 KCNMB4 KCNN1 KCNN2 KCNN3 KCNN4 KCNQ1 KCNQ2 KCNQ3 KCNQ4 KCNQ5 KCNRG KCNS1 KCNS3 KCNT1 KCNT2 KCNV1 KCNV2 KCTD1 KCTD14 KCTD19 KCTD21
KCTD3 KCTD6 KCTD7 KDELR1 KDELR2 KDELR3 KDR KEL KHDC1 KHDC1P1 KIDINS220 KIR2DL4 KIR2DS2 KIR2DS4 KIRREL1 KIRREL2 KIRREL3 KISS1R KL KLB KLHDC2 KLHDC7A KLHL12 KLHL14 KLHL32
KLK1 KLK11 KLK13 KLK14 KLK15 KLK2 KLK3 KLK4 KLK6 KLK7 KLRA1P KLRB1 KLRD1 KLRF1 KLRG1 KLRK1 KMT2E KREMEN1 KREMEN2 KRT23 KRT87P KRTAP10-2 KRTAP10-4 KRTAP13-1 KRTAP19-8
KRTAP23-1 KRTAP7-1 KRTAP8-1 LACC1 LAMA5 LAMP1 LAMP2 LAMP3 LAPTM4A LAPTM4B LAPTM5 LARGE2 LBH LBR LCN12 LCT LCTL LDAF1 LDB3 LDLR LDLRAD4 LEMD2 LENEP LEPR LEPROT
LGALS9B LGALS9C LGR4 LGR5 LGR6 LHCGR LHFPL2 LHFPL3 LHFPL4 LHFPL5 LHFPL7 LILRA4 LIM2 LIMS2 LINC00029 LINC00052 LINC00161 LINC00189 LINC00216 LINC00269 LINC00272 LINC00311 LINC00312 LINC00324 LINC00334
LINC00452 LINC00477 LINC00488 LINC00518 LINC00528 LINC00596 LINC00598 LINC00862 LINC00923 LINC00938 LINC00944 LINC01000 LINC01060 LINC01061 LINC01116 LINC01560 LINC02249 LINC02691 LINC02877 LINC02901 LINC02903 LINC02905 LINC02911 LINC02912 LINC02913
LINC03040 LINGO1 LINGO2 LINGO4 LIPI LIPT2 LITAF LLGL2 LMBR1 LMBR1L LMBRD1 LMBRD2 LMF1 LMLN LMX1A LNPK LOC145783 LOC150519 LOC150776 LOC202227 LOC220729 LOC254028 LOC256374 LOC283887 LOC284344
LOC286238 LOC338667 LOC339862 LOC339902 LOC391092 LOC391322 LOC391359 LOC391765 LOC392232 LOC399715 LOC400511 LOC401296 LOC402096 LOC440742 LOC440786 LOC440895 LOC440981 LOC441086 LOC63930 LOC642515 LOC642947 LOC643201 LOC643862 LOC644173 LOC644335
LOC644450 LOC644462 LOC645100 LOC645354 LOC645529 LOC645645 LOC645949 LOC646021 LOC646670 LOC646865 LOC647070 LOC650293 LOC653160 LOC653698 LOC653739 LOC728877 LPA LPAL2 LPAR1 LPAR2 LPAR3 LPAR4 LPAR5 LPAR6 LPCAT3
LPCAT4 LRFN1 LRFN2 LRFN3 LRFN4 LRFN5 LRIG1 LRIG2 LRIG3 LRIT1 LRIT3 LRP12 LRP1B LRP3 LRP5L LRP6 LRRC24 LRRC3 LRRC32 LRRC37A5P LRRC37B LRRC4 LRRC41 LRRC43 LRRC4B
LRRC4C LRRC52 LRRC55 LRRC8B LRRC8C LRRC8C-DT LRRIQ3 LRRN3 LRRN4 LRRTM1 LRRTM3 LRRTM4 LRTM1 LRTM2 LSMEM2 LTA LTB LTB4R LTB4R2 LTC4S LTK LUM LVRN LY6E LY6G5B
LY6G6F LY9 LYPD6B LYPLA2P1 LYSET LYSMD4 LYST MAG MAGT1 MAL MAL2 MALL MAMDC2 MAMDC4 MAN1B1 MAN2A1 MAP2K5 MAP3K19 MAP3K6 MAP3K7CL MAP3K8 MARCHF2 MARCHF3 MARCHF5 MARCHF6
MARVELD1 MARVELD3 MAS1 MAS1L MAT2B MATCAP1 MATN4 MAU2 MAVS MBD6 MBNL3 MBOAT1 MBOAT2 MBOAT7 MBTPS2 MC1R MC2R MC4R MC5R MCAM MCHR1 MCHR2 MCOLN1 MCOLN2 MCOLN3
MDGA1 MDGA2 MDS2 MED12L MED14 MED16 MED23 MEI1 MEP1A MEP1B MERTK MESTP3 MET METAP1D METTL21A MFGE8 MFSD1 MFSD11 MFSD12 MFSD2A MFSD2B MFSD6 MFSD8 MGST1 MGST2
MGST3 MICA MICB MIER1 MIIP MINDY3 MIP MIR17HG MIR205HG MIR22HG MIR3667HG MIR4500HG MIR7-3HG MIR9-1HG MLC1 MLNR MLST8 MMD MMD2 MME MMEL1 MMP19 MMP26 MMS19 MMS22L
MOCS3 MOG MOGAT1 MOGAT2 MOGAT3 MOK MOSMO MPDU1 MPHOSPH8 MPIG6B MPTX1 MPZL3 MR1 MRC1 MRC2 MRGPRD MRGPRE MRGPRF MRGPRX2 MRGPRX3 MRGPRX4 MRPL2 MRPL23 MRTFA MS4A12
MS4A13 MS4A14 MS4A15 MS4A2 MS4A3 MS4A4A MS4A4E MS4A5 MS4A6A MS4A6E MS4A7 MS4A8 MSANTD3-TMEFF1 MSH2-OT1 MSR1 MST1R MSTO1 MT-ND4L MT1CP MT1F MT1XP1 MTAP MTARC1 MTCH1 MTFR1L
MTG1 MTHFD1L MTMR11 MTNAP1 MTND5P10 MTNR1A MTNR1B MTURN MUC1 MUC16 MUC17 MUC19 MUC21 MUC3B MUSK MX2 MYADM MYADML2 MYLIP MYO19 MYORG MZB1 NAA60 NAALAD2 NAALADL1
NALCN NBEAL2 NCAM2 NCAN NCDN NCF1 NCLN NCR2 NCR3 NDC1 NDFIP2 NDRG3 NDRG4 NDUFA3P3 NDUFA5 NDUFAF8 NDUFV1-DT NECTIN1 NECTIN2 NECTIN3 NEGR1 NEIL1 NEK6 NEK7 NELL2
NEMP1 NEMP2 NEO1 NEURL1 NFASC NFE2L2 NHLRC1 NINJ1 NINJ2 NIPA1 NIPA2 NIPAL1 NIPAL2 NIPAL3 NIPAL4 NISCH NKAIN1 NKAIN2 NKAIN4 NKPD1 NLGN4X NLK NLRC5 NLRP11 NLRP12
NMBR NMUR1 NMUR2 NNAT NOL4L NOTCH1 NOTCH2 NOTCH4 NOX1 NOX3 NOX4 NOX5 NPBWR1 NPBWR2 NPC1 NPC1L1 NPEPPS NPFFR1 NPFFR2 NPHP4 NPHS1 NPIPA2 NPIPA3 NPIPB3 NPIPB4

Link: http://locate.imb.uq.edu.au/searchpages/HumanGO:0005886.shtml
